# regulation of developmental process (GO:0050793)

Organism: Drosophila melanogaster
Source: FlyEnrichr library GO Biological Process GeneRIF Predicted zscore
Set type: genes predicted for the term from their co-expression with genes already linked to it

Genes (43):
- Btk (Bruton tyrosine kinase)
- CBP (sarcoplasmic calcium-binding protein)
- chm (chameau)
- chn (charlatan)
- ci (cubitus interruptus)
- CtBP (C-terminal Binding Protein)
- Dcp-1 (Death caspase-1)
- Delta (delta)
- Dlish (Dachs ligand with SH3s)
- dlp (dally-like)
- drl (derailed)
- ed (echinoid)
- Eph (Eph receptor tyrosine kinase)
- exd (extradenticle)
- fj (four-jointed)
- fz (frizzled)
- fz2 (frizzled 2)
- Inx2 (Innexin 2)
- Inx3 (Innexin 3)
- jing (jing)
- MED24 (Mediator complex subunit 24)
- N (Notch)
- nkd (naked cuticle)
- nmo (nemo)
- noc (no ocelli)
- numb (numb)
- ogre (optic ganglion reduced)
- Pc (Polycomb)
- PlexB (Plexin B)
- Psi (P-element somatic inhibitor)
- psq (pipsqueak)
- pzg (putzig)
- S (Star)
- sdk (sidekick)
- shg (shotgun)
- sn (singed)
- Su(H) (Suppressor of Hairless)
- Sxl (Sex lethal)
- trn (tartan)
- Utx (Utx histone demethylase)
- wde (windei)
- wg (wingless)
- Wnt5 (Wnt oncogene analog 5)
